Nephrin/Neph1 signaling in the kidney podocyte
Homo sapiens, Harmonizome dataset PID Pathways

Link: http://public.ndexbio.org/#/network/6cfb9873-6194-11e5-8ac5-06603eb7f303
Set type: pathway
Association: protein-pathway associations from curated pathways
Measurement: association by literature curation

Genes (31):
- AKT1 (AKT serine/threonine kinase 1)
- ARRB2 (arrestin beta 2)
- BAD (BCL2 associated agonist of cell death)
- CD2AP (CD2 associated protein)
- F2RL2 (coagulation factor II thrombin receptor like 2)
- FYN (FYN proto-oncogene, Src family tyrosine kinase)
- GRB2 (growth factor receptor bound protein 2)
- JUN (Jun proto-oncogene, AP-1 transcription factor subunit)
- KIRREL1 (kirre like nephrin family adhesion molecule 1)
- MAP2K4 (mitogen-activated protein kinase kinase 4)
- MAPK10 (mitogen-activated protein kinase 10)
- MAPK8 (mitogen-activated protein kinase 8)
- MAPK9 (mitogen-activated protein kinase 9)
- NCK1 (NCK adaptor protein 1)
- NCK2 (NCK adaptor protein 2)
- NPHS1 (NPHS1 adhesion molecule, nephrin)
- NPHS2 (NPHS2 stomatin family member, podocin)
- PARD6A (par-6 family cell polarity regulator alpha)
- PIK3CA (phosphatidylinositol-4,5-bisphosphate 3-kinase catalytic subunit alpha)
- PIK3CB (phosphatidylinositol-4,5-bisphosphate 3-kinase catalytic subunit beta)
- PIK3CD (phosphatidylinositol-4,5-bisphosphate 3-kinase catalytic subunit delta)
- PIK3R1 (phosphoinositide-3-kinase regulatory subunit 1)
- PIK3R2 (phosphoinositide-3-kinase regulatory subunit 2)
- PIK3R3 (phosphoinositide-3-kinase regulatory subunit 3)
- PLCG1 (phospholipase C gamma 1)
- PRKCI (protein kinase C iota)
- PRKCZ (protein kinase C zeta)
- RAC1 (Rac family small GTPase 1)
- TJP1 (tight junction protein 1)
- TRPC6 (transient receptor potential cation channel subfamily C member 6)
- WASL (WASP like actin nucleation promoting factor)
